PMC6117282 F2
Homo sapiens, Enrichr library PFOCR Pathways 2023

Study: PMC6117282
Set type: genes read from a pathway figure of a published paper
Resource: https://pfocr.wikipathways.org/

Genes (31):
APH1B, APP, AR, CASP3, CBLL2, CFHR2, CMTM2, CMTM2B, DDX24, FOS, FOXO1, GPR119, JUN, KLHL27, MIMS2, NBPF10, PLPP5, RYR3, SLC13A3, SNTB2, SPATA16, SPMAP2L, TEAD1, TIGD1, TMED8,
UNK, UNKL, VDAC3, VPS35, ZFP286, ZNF286A
